Organism: Homo sapiens
Source: Harmonizome dataset HMDB Metabolites of Enzymes
Set type: metabolite
Association: protein-metabolite associations by manual literature curation
Measurement: association by literature curation

Genes (39):
B3GALT5 B3GNT5 CD1A CD1B CD1C CD1D CD1E CPTP GBA2 GBGT1 GLTP GLTPD2 GM2A GPAA1 LBP NPC2 PIGA PIGB PIGC PIGF PIGG PIGH PIGK PIGL PIGM
PIGN PIGO PIGP PIGQ PIGS PIGT PIGU PIGV PIGW PIGX PIGY PIGZ PLEKHA8 PLEKHA8P1

Gene list: Ganglioside GT1c (d18:1/25:0)
Link: http://www.hmdb.ca/metabolites/HMDB12019
